Disease: atrial heart septal defect
Species: Xenopus laevis
Database: Alliance of Genome Resources disease annotations
Description: A heart septal defect located in in the septum that separates the two atria of the heart.
Identifier: DOID:1882
Synonyms: atrial septal defect; atrial septal defects; atrioseptal defect; auricular septal defect; congenital atrial septal defect; interatrial septal defect
Parent terms: is a heart septal defect
Child terms with annotated genes: atrioventricular septal defect (5); Holt-Oram syndrome (4); Ritscher-Schinzel syndrome (7); central conducting lymphatic anomaly (2); atrial heart septal defect 2 (2); atrial heart septal defect 3 (2); atrial heart septal defect 4 (1); atrial heart septal defect 5 (2); atrial heart septal defect 6 (2); atrial heart septal defect 7 (2); atrial heart septal defect 8 (1); atrial heart septal defect 9 (2); Oculootofacial Dysplasia (1); Atrial Septal Defect with Atrioventricular Conduction Defects (2)
Evidence codes: IEA electronic annotation

Associated genes (15):
- bmp4.L (bone morphogenetic protein 4 L homeolog): implicated via orthology, IEA based on BMP4 (Hsa)
- bmp4.S (bone morphogenetic protein 4 S homeolog): implicated via orthology, IEA based on BMP4 (Hsa)
- gata4.L (GATA binding protein 4 L homeolog): implicated via orthology, IEA based on GATA4 (Hsa)
- gata4.S (GATA binding protein 4 S homeolog): implicated via orthology, IEA based on GATA4 (Hsa)
- isl1.L (ISL LIM homeobox 1 L homeolog): implicated via orthology, IEA based on ISL1 (Hsa)
- isl1.S (ISL LIM homeobox 1 S homeolog): implicated via orthology, IEA based on ISL1 (Hsa)
- myh6.L (myosin, heavy chain 6, cardiac muscle, alpha L homeolog): implicated via orthology, IEA based on MYH6 (Hsa)
- myh6.S (myosin, heavy chain 6, cardiac muscle, alpha S homeolog): implicated via orthology, IEA based on MYH6 (Hsa)
- nkx2-5.L (NK2 homeobox 5 L homeolog): implicated via orthology, IEA based on NKX2-5 (Hsa)
- nkx2-5.S (NK2 homeobox 5 S homeolog): implicated via orthology, IEA based on NKX2-5 (Hsa)
- sos1.L (SOS Ras/Rac guanine nucleotide exchange factor 1 L homeolog): implicated via orthology, IEA based on SOS1 (Hsa)
- sos1.S (SOS Ras/Rac guanine nucleotide exchange factor 1 S homeolog): implicated via orthology, IEA based on SOS1 (Hsa)
- tbx2.L (T-box 2 L homeolog): implicated via orthology, IEA based on TBX2 (Hsa)
- tbx2.S (T-box 2 S homeolog): implicated via orthology, IEA based on TBX2 (Hsa)
- tbx20.L (T-box 20 L homeolog): implicated via orthology, IEA based on TBX20 (Hsa)

Further genes annotated to more specific terms (22):
- ccdc22.S (coiled-coil domain containing 22 S homeolog)
- gata6.L (GATA binding protein 6 L homeolog)
- cited2.L (Cbp/p300-interacting transactivator, with Glu/Asp rich carboxy-terminal domain, 2 L homeolog)
- tbx5.L (T-box 5 L homeolog)
- actc1.L (actin, alpha, cardiac muscle 1 L homeolog)
- tll1.L (tolloid like 1 L homeolog)
- actc1.S (actin, alpha, cardiac muscle 1 S homeolog)
- ephb4.L (EPH receptor B4 L homeolog)
- sall4.L (spalt-like transcription factor 4 L homeolog)
- vps35l.L (VPS35 endosomal protein sorting factor like L homeolog)
- gata6.S (GATA binding protein 6 S homeolog)
- washc5.S (WASH complex subunit 5 S homeolog)
- txnl4a.S (thioredoxin like 4A S homeolog)
- vps35l.S (VPS35 endosomal protein sorting factor like S homeolog)
- tll1.S (tolloid like 1 S homeolog)
- creld1.L (cysteine rich with EGF-like domains 1 L homeolog)
- ccdc22.L (coiled-coil domain containing 22 L homeolog)
- dpysl5.S (dihydropyrimidinase like 5 S homeolog)
- ephb4.S (EPH receptor B4 S homeolog)
- dpysl5.L (dihydropyrimidinase like 5 L homeolog)
- sall4.S (spalt-like transcription factor 4 S homeolog)
- tbx5.S (T-box 5 S homeolog)
